# inherited obesity

Organism: Homo sapiens
Source: GenCC gene-disease validity submissions

Genes (7):
- POMC (proopiomelanocortin): strong (semidominant, Ambry Genetics); limited (autosomal dominant, Ambry Genetics)
- MC4R (melanocortin 4 receptor): strong (autosomal dominant, Laboratory for Molecular Medicine)
- CREBRF (CREB3 regulatory factor): limited (autosomal dominant, Ambry Genetics)
- CARTPT (CART prepropeptide): limited (autosomal dominant, Ambry Genetics); limited (unknown, Labcorp Genetics (formerly Invitae)) PMID:11522684 PMID:15326462
- UCP3 (uncoupling protein 3): limited (autosomal dominant, PanelApp Australia) PMID:10618503 PMID:11238538
- NR0B2 (nuclear receptor subfamily 0 group B member 2): limited (autosomal dominant, PanelApp Australia) PMID:11136233 PMID:15459958
- SIM1 (SIM bHLH transcription factor 1): strong (autosomal dominant, PanelApp Australia) PMID:23778136 PMID:23778139

Identifier: MONDO:0019182
